Phenotype: Increased circulating 17 hydroxypregnenolone concentration
Species: Homo sapiens
Database: Human Phenotype Ontology gene annotations
Description: Increased concentration of 17alpha-hydroxypregnenolone in the blood circulation. 17alpha-hydroxypregnenolone is a 21-carbon steroid that is converted from pregnenolone by steroid 17-alpha-hydroxylase, as an intermediate in the biosynthesis of gonadal steroid hormones and adrenal corticosteroids.
Identifier: HP:0033809
Parent terms: is a Abnormal circulating pregnenolone concentration

Genes with this phenotype in their diseases (1):
- HSD3B2 (hydroxy-delta-5-steroid dehydrogenase, 3 beta- and steroid delta-isomerase 2): congenital adrenal hyperplasia due to 3-beta-hydroxysteroid dehydrogenase deficiency (OMIM:201810, 3/6)
